Organism: Homo sapiens
Source: Enrichr library Reactome Pathways 2024
Set type: genes taking part in a curated pathway
Resource: https://reactome.org/download-data

Genes (10):
CDX2, DKK1, EOMES, GATA6, GSC, HHEX, NANOG, POU5F1 (OCT4), SOX2, TSC22D1

Set: POU5F1 (OCT4), SOX2, NANOG Repress Genes Related To Differentiation
